Set: regulation of cellular response to growth factor stimulus (GO:0090287)
Species: Drosophila melanogaster
Database: FlyEnrichr library GO Biological Process 2018
Set type: genes annotated to a Gene Ontology biological process

Genes (17):
- brk (brinker)
- cv-2 (crossveinless 2)
- dally (division abnormally delayed)
- for (foraging)
- GluRIIA (Glutamate receptor IIA)
- GluRIIB (Glutamate receptor IIB)
- GluRIIC (Glutamate receptor IIC)
- GluRIID (Glutamate receptor IID)
- GluRIIE (Glutamate receptor IIE)
- Gyc76C (Guanylyl cyclase at 76C)
- kek5 (kekkon 5)
- Lis-1 (Lissencephaly-1)
- magu (magu)
- Neto (Neuropilin and tolloid-like)
- p38b (p38b MAP kinase)
- sog (short gastrulation)
- tsg (twisted gastrulation)
